Organism: Caenorhabditis elegans
Source: Alliance of Genome Resources curated wild-type expression

Genes expressed here (82):
- abcx-1 (ABC transporter family G domain-containing protein): (Nematoda Life Stage, in situ reporter) PMID:21408209
- ace-2 (Carboxylic ester hydrolase): (Nematoda Life Stage, in situ reporter) PMID:12911746
- apl-1 (Amyloid-beta-like protein): (Nematoda Life Stage, in situ reporter) PMID:20862215
- arl-1 (ADP-ribosylation factor-like protein 1): (Nematoda Life Stage, in situ reporter) PMID:21408209
- bli-1 (Cuticle collagen bli-1): (L4 larva Ce, expression assay) PMID:38924277
- blmp-1 (B lymphocyte-induced maturation protein 1 homolog): (Nematoda Life Stage, in situ reporter) PMID:21408209
- btbd-10 (BTB domain-containing protein): (Nematoda Life Stage, in situ reporter) PMID:11997343
- cdc-42 (Cell division control protein 42 homolog): (Nematoda Life Stage, in situ reporter) PMID:29608564
- ceh-14 (LIM/homeobox protein ceh-14): (Nematoda Life Stage, in situ reporter) PMID:11180807
- ceh-88 (Homeobox domain-containing protein): (Nematoda Life Stage, in situ reporter) PMID:17244357
- cki-1 (Cyclin-dependent kinase inhibitor 1): (Nematoda Life Stage, in situ reporter) PMID:17251264
- cri-2 (Putative metalloproteinase inhibitor tag-225): (Nematoda Life Stage, in situ reporter) PMID:17848203
- cut-6 (Cuticlin-6): (Nematoda Life Stage, in situ reporter) PMID:12921736
- daf-3 (Smad protein daf-3): (Nematoda Life Stage, in situ reporter) PMID:9334330
- daf-4 (Cell surface receptor daf-4;Serine/threonine-protein kinase receptor;receptor protein serine/threonine kinase): (Nematoda Life Stage, in situ reporter) PMID:21408209; (Nematoda Life Stage, in situ reporter) PMID:9334330
- dmd-3 (Doublesex- and mab-3-related transcription factor dmd-3): (Nematoda Life Stage, in situ reporter) PMID:18550714
- elt-3 (Transcription factor elt-3): (Nematoda Life Stage, immunohistochemistry) PMID:10191044
- grl-26 (Ground-like domain-containing protein): (L4 larva Ce, expression assay) PMID:38924277
- H10E21.1 (Transposase): (Nematoda Life Stage, in situ reporter) PMID:11997343
- hpl-1 (Chromobox protein homolog hpl-1): (Nematoda Life Stage, in situ reporter) PMID:16905130
- inx-11 (Innexin;Innexin-11): (Nematoda Life Stage, in situ reporter) PMID:12064609
- inx-12 (Innexin-12): (Nematoda Life Stage, in situ reporter) PMID:21408209
- inx-13 (Innexin): (Nematoda Life Stage, in situ reporter) PMID:21408209
- itr-1 (Inositol 1,4,5-trisphosphate receptor itr-1): (Nematoda Life Stage, in situ reporter) PMID:10499793
- let-7 (ncRNA): (Nematoda Life Stage, in situ reporter) PMID:18981266
- lin-29 (C2H2-type domain-containing protein;Zinc finger transcription factor lin-29): (Nematoda Life Stage, immunohistochemistry) PMID:8756296
- lin-4 (ncRNA): (Nematoda Life Stage, in situ reporter) PMID:18981266
- lin-44 (Abnormal cell lineage protein 44): (Nematoda Life Stage, RNA in situ) PMID:7553861; (Nematoda Life Stage, RNA in situ) PMID:21653614; 3 more
- lit-1 (Serine/threonine kinase NLK): (Nematoda Life Stage, in situ reporter) PMID:21408209
- lon-3 (Cuticle collagen lon-3): (Nematoda Life Stage, in situ reporter) PMID:12019225
- mab-23 (DM domain-containing protein mab-23): (Nematoda Life Stage, in situ reporter) PMID:12231628
- mfb-1 (F-box domain-containing protein): (Nematoda Life Stage, in situ reporter) PMID:15507120
- mir-230 (ncRNA): (Nematoda Life Stage, in situ reporter) PMID:18981266
- mir-231 (ncRNA): (Nematoda Life Stage, in situ reporter) PMID:18981266
- mir-235 (ncRNA): (Nematoda Life Stage, in situ reporter) PMID:18981266
- mir-237 (ncRNA): (Nematoda Life Stage, in situ reporter) PMID:18981266
- mir-238 (ncRNA): (Nematoda Life Stage, in situ reporter) PMID:18981266
- mir-241 (ncRNA): (Nematoda Life Stage, in situ reporter) PMID:18981266
- mir-245 (ncRNA): (Nematoda Life Stage, in situ reporter) PMID:18981266
- mir-35 (ncRNA): (Nematoda Life Stage, in situ reporter) PMID:18981266
- mir-359 (ncRNA): (Nematoda Life Stage, in situ reporter) PMID:18981266
- mir-41 (ncRNA): (Nematoda Life Stage, in situ reporter) PMID:18981266
- mir-42 (ncRNA): (Nematoda Life Stage, in situ reporter) PMID:18981266
- mir-44 (ncRNA): (Nematoda Life Stage, in situ reporter) PMID:18981266
- mir-46 (ncRNA): (Nematoda Life Stage, in situ reporter) PMID:18981266
- mir-47 (ncRNA): (Nematoda Life Stage, in situ reporter) PMID:18981266
- mir-53 (ncRNA): (Nematoda Life Stage, in situ reporter) PMID:18981266
- mir-57 (ncRNA): (Nematoda Life Stage, in situ reporter) PMID:18981266
- mir-71 (ncRNA): (Nematoda Life Stage, in situ reporter) PMID:18981266
- mir-785 (ncRNA): (Nematoda Life Stage, in situ reporter) PMID:18981266
- mir-788 (ncRNA): (Nematoda Life Stage, in situ reporter) PMID:18981266
- mir-79 (ncRNA): (Nematoda Life Stage, in situ reporter) PMID:18981266
- mir-84 (ncRNA): (Nematoda Life Stage, in situ reporter) PMID:18981266
- mlt-10 (Molting protein mlt-10): (Nematoda Life Stage, in situ reporter) PMID:20335506; (Nematoda Life Stage, in situ reporter) PMID:16122351
- mlt-8 (uncharacterized protein): (Nematoda Life Stage, in situ reporter) PMID:16122351
- nas-33 (Zinc metalloproteinase nas-33): (Nematoda Life Stage, in situ reporter) PMID:20109220
- nas-36 (Zinc metalloproteinase nas-36): (Nematoda Life Stage, in situ reporter) PMID:15255192
- nas-37 (Zinc metalloproteinase nas-37): (Nematoda Life Stage, in situ reporter) PMID:15255192
- nhr-206 (Nuclear receptor): (Nematoda Life Stage, in situ reporter) PMID:20460175
- nhr-208 (Nuclear Hormone Receptor family): (Nematoda Life Stage, in situ reporter) PMID:20460175
- nhr-25 (Nuclear hormone receptor family member nhr-25): (Nematoda Life Stage, in situ reporter) PMID:21408209
- nhr-41 (Nuclear Hormone Receptor family;Nuclear hormone receptor E75;Nuclear receptor): (Nematoda Life Stage, in situ reporter) PMID:14738886
- nob-1 (Homeobox protein nob-1): (Nematoda Life Stage, in situ reporter) PMID:21408209
- nud-2 (Protein nud-2): (Nematoda Life Stage, in situ reporter) PMID:11997343
- peb-1 (FLYWCH-type zinc finger-containing protein peb-1): (Nematoda Life Stage, in situ reporter) PMID:11203704; (Nematoda Life Stage, immunohistochemistry) PMID:11203704
- psa-3 (Transcriptional coregulator psa-3): (Nematoda Life Stage, in situ reporter) PMID:16824957
- qua-1 (Protein qua-1): (Nematoda Life Stage, in situ reporter) PMID:16502424; (Nematoda Life Stage, in situ reporter) PMID:16122351
- R09A8.5 (Protein TEX261): (Nematoda Life Stage, in situ reporter) PMID:11997343
- rncs-1 (ncRNA): (Nematoda Life Stage, in situ reporter) PMID:18723671
- sem-4 (Spalt-like protein sem-4): (Nematoda Life Stage, in situ reporter) PMID:10926783
- sma-3 (Dwarfin sma-3): (Nematoda Life Stage, in situ reporter) PMID:21408209
- smf-3 (NRAMP-like transporter smf-3): (Nematoda Life Stage, in situ reporter) PMID:19924247
- smoc-1 (Thyroglobulin type-1 domain-containing protein): (larva Ce, in situ reporter) PMID:30518528; (adult Ce, in situ reporter) PMID:30518528
- sur-5 (Acetoacetyl-CoA synthetase): (Nematoda Life Stage, in situ reporter) PMID:9671465
- tmem-184 (Transmembrane protein 184B): (Nematoda Life Stage, in situ reporter) PMID:11997343
- unc-73 (CRAL-TRIO domain-containing protein;DH domain-containing protein;Rho guanine nucleotide exchange factor 26;Triple functional domain protein): (Nematoda Life Stage, in situ reporter) PMID:9529254
- vab-7 (Homeobox protein vab-7): (Nematoda Life Stage, immunohistochemistry) PMID:11861469
- vav-1 (Protein vav;Protein vav-1): (Nematoda Life Stage, in situ reporter) PMID:21408209
- vha-17 (V-type proton ATPase subunit e): (Nematoda Life Stage, immunohistochemistry) PMID:15866168
- wrt-1 (Warthog protein 1 N-product): (Nematoda Life Stage, in situ reporter) PMID:10523520
- wrt-4 (Warthog protein 4 N-product): (Nematoda Life Stage, in situ reporter) PMID:10523520
- wrt-8 (Warthog protein 8 N-product): (Nematoda Life Stage, in situ reporter) PMID:10523520

Structure: hyp9
Tail ventral hypodermis, 9th hypodermis cell
Identifier: WBbt:0004380
Parent terms: is a hypodermal cell; part of tail hypodermis
